Organism: Danio rerio
Source: Alliance of Genome Resources curated wild-type expression (part 4 of 4)
Aspect: zebrafish anatomy

Genes expressed here, continued:
- efnb3b: (Pharyngula:Prim-15, RNA in situ) PMID:20809932; (Pharyngula:Prim-15, RNA in situ) PMID:15716407; 1 more
- smc4: (Pharyngula:Prim-5, RNA in situ) PMID:19723591; (Larval:Protruding-mouth, RNA in situ) PMID:19723591; 1 more
- polr1a: (Pharyngula:Prim-5, RNA in situ); (Segmentation:26+ somites, RNA in situ); 3 more
- gadd45gb.1: (Hatching:Long-pec, RNA in situ); (Pharyngula:High-pec, RNA in situ)
- scrt1a: (Pharyngula:High-pec, RNA in situ); (Hatching:Long-pec, RNA in situ); 1 more
- uqcrfs1: (Pharyngula:Prim-5, RNA in situ); (Segmentation:20-25 somites, RNA in situ); 1 more
- acer1: (Segmentation:20-25 somites, RNA in situ); (Pharyngula:Prim-25, RNA in situ); 5 more
- mak: (Larval:Protruding-mouth, RNA in situ) PMID:38813692
- eif4ebp3l (eukaryotic translation initiation factor 4E binding protein 3, like): (Pharyngula:Prim-25, RNA in situ); (Segmentation:20-25 somites, RNA in situ); 3 more
- gpx1a: (Hatching:Long-pec, RNA in situ); (Pharyngula:High-pec, RNA in situ)
- ahi1: (Larval:Day 5, RNA in situ) PMID:18785627; (Pharyngula:Prim-5, RNA in situ) PMID:21959375; 2 more
- mre11a: (Pharyngula:Prim-5, RNA in situ); (Pharyngula:Prim-15, RNA in situ); 5 more
- slc2a3a: (Larval:Day 5, RNA in situ) PMID:31507372; (Larval:Protruding-mouth, RNA in situ) PMID:31507372
- mbpa: (Juvenile:Days 45-89, RNA in situ) PMID:20692250; (Juvenile:Days 30-44, RNA in situ) PMID:20692250
- suv39h1b: (Hatching:Long-pec, RNA in situ)
- htr1aa: (Larval:Protruding-mouth, RNA in situ) PMID:18839395; (Pharyngula:Prim-25, RNA in situ) PMID:27703173; 2 more
- gria1b: (Larval:Protruding-mouth, RNA in situ) PMID:18224707
- prkacaa (protein kinase, cAMP-dependent, catalytic, alpha, genome duplicate a): (Hatching:Long-pec, RNA in situ) PMID:30468770
- shox2: (Pharyngula:High-pec, RNA in situ); (Pharyngula:Prim-15, RNA in situ); 2 more
- slc25a12: (Pharyngula:Prim-15, RNA in situ); (Pharyngula:High-pec, RNA in situ); 5 more
- adkb: (Segmentation:20-25 somites, RNA in situ); (Pharyngula:Prim-25, RNA in situ); 3 more
- sox21b: (Pharyngula:Prim-5, RNA in situ) PMID:21492149
- uqcrb: (Pharyngula:Prim-5, RNA in situ); (Segmentation:26+ somites, RNA in situ); 3 more
- sod2 (superoxide dismutase 2, mitochondrial): (Pharyngula:Prim-25, RNA in situ); (Pharyngula:Prim-15, RNA in situ)
- sall4: (Hatching:Long-pec, RNA in situ); (Pharyngula:Prim-15, RNA in situ); 2 more
- fat1a: (Pharyngula:High-pec, RNA in situ) PMID:15749076
- tenm3: (Pharyngula:Prim-5, RNA in situ); (Segmentation:20-25 somites, RNA in situ); 12 more
- rgcc (regulator of cell cycle): (Pharyngula:High-pec, RNA in situ); (Hatching:Long-pec, RNA in situ); 2 more
- boc: (Segmentation:26+ somites, RNA in situ); (Pharyngula:Prim-15, RNA in situ) PMID:21115611; 7 more
- idh3a (isocitrate dehydrogenase (NAD(+)) 3 catalytic subunit alpha): (Hatching:Long-pec, RNA in situ); (Segmentation:20-25 somites, RNA in situ); 5 more
- otx2a: (Pharyngula:Prim-5, RNA in situ) PMID:8619954
- impdh2: (Pharyngula:Prim-25, RNA in situ); (Segmentation:20-25 somites, RNA in situ); 3 more
- dcc: (Pharyngula:Prim-5, RNA in situ) PMID:16028271; (Pharyngula:Prim-25, RNA in situ) PMID:16028271; 2 more
- ptprn2: (Pharyngula:Prim-5, RNA in situ) PMID:11206415
- sema4e: (Pharyngula:Prim-5, RNA in situ) PMID:9867349; (Pharyngula:Prim-25, RNA in situ) PMID:9867349
- cebpg: (Larval:Protruding-mouth, RNA in situ) PMID:23458150
- enc3: (Hatching:Long-pec, RNA in situ); (Pharyngula:High-pec, RNA in situ)
- met: (Pharyngula:Prim-5, RNA in situ) PMID:25528982
- mdh2: (Larval:Day 5, RNA in situ); (Pharyngula:Prim-5, RNA in situ); 6 more
- casp8: (Larval:Protruding-mouth, RNA in situ) PMID:31492028; (Larval:Protruding-mouth, RNA in situ) PMID:24385488; 2 more
- cyp19a1b: (Adult, immunohistochemistry) PMID:15803511
- armc9: (Adult, RNA in situ) PMID:28625504
- wdr1: (Pharyngula:High-pec, RNA in situ); (Hatching:Long-pec, RNA in situ)
- tanc2a: (Hatching:Long-pec, RNA in situ) PMID:36534563
- lrp8: (Hatching:Long-pec, RNA in situ) PMID:22364494; (Pharyngula:Prim-5, RNA in situ) PMID:22364494; 1 more
- kdm7aa: (Hatching:Long-pec, RNA in situ) PMID:20194436
- ccnf (cyclin F): (Pharyngula:Prim-15, RNA in situ); (Pharyngula:Prim-25, RNA in situ)
- gria3a: (Larval:Protruding-mouth, RNA in situ) PMID:18224707
- paics: (Pharyngula:Prim-25, RNA in situ); (Pharyngula:Prim-5, RNA in situ); 5 more
- wu:fc18c07: (Hatching:Long-pec, RNA in situ)
- cdh11 (cadherin 11, type 2, OB-cadherin (osteoblast)): (Hatching:Long-pec, immunohistochemistry) PMID:22247003
- slc25a3a: (Pharyngula:Prim-15, RNA in situ); (Segmentation:26+ somites, RNA in situ); 3 more
- im:7153388: (Pharyngula:High-pec, RNA in situ); (Pharyngula:Prim-15, RNA in situ); 5 more
- timm50: (Pharyngula:Prim-15, RNA in situ); (Pharyngula:High-pec, RNA in situ); 2 more
- znf367: (Larval:Protruding-mouth, RNA in situ) PMID:25059688
- atf5a: (Larval:Protruding-mouth, RNA in situ) PMID:32663618; (Larval:Day 5, RNA in situ) PMID:32663618; 1 more
- si:dkey-35i13.1: (Adult, RNA in situ) PMID:27615194
- mpv17: (Pharyngula:Prim-15, RNA in situ); (Pharyngula:Prim-25, RNA in situ)
- si:ch73-364h19.1 (si:ch73-364h19.1): (Pharyngula:High-pec, RNA in situ); (Hatching:Long-pec, RNA in situ)
- sb:cb215: (Pharyngula:Prim-5, RNA in situ); (Segmentation:20-25 somites, RNA in situ); 1 more
- mapk6: (Pharyngula:Prim-5, RNA in situ) PMID:16774848
- grna: (Pharyngula:Prim-5, immunohistochemistry) PMID:20946666; (Pharyngula:Prim-5, RNA in situ) PMID:20946666; 1 more
- rgs3a: (Adult, RNA in situ) PMID:27615194
- grm5a: (Adult, RNA in situ) PMID:23047810; (Larval:Day 5, RNA in situ) PMID:23047810; 1 more
- elavl3: (Larval:Protruding-mouth, RNA in situ) PMID:40053833
- rcc1: (Pharyngula:High-pec, RNA in situ); (Hatching:Long-pec, RNA in situ); 5 more
- nap1l4a: (Segmentation:26+ somites, RNA in situ); (Segmentation:20-25 somites, RNA in situ); 8 more
- grm1b: (Adult, RNA in situ) PMID:23047810; (Larval:Day 5, RNA in situ) PMID:23047810; 1 more
- dlg2: (Larval:Day 4, immunohistochemistry) PMID:15660367; (Hatching:Pec-fin, immunohistochemistry) PMID:15660367
- lhx9: (Adult, RNA in situ) PMID:17279576
- zhx3a: (Pharyngula:Prim-5, RNA in situ); (Segmentation:26+ somites, RNA in situ); 1 more
- gcdha: (Pharyngula:High-pec, RNA in situ); (Segmentation:26+ somites, RNA in situ); 5 more
- sema3fb: (Pharyngula:Prim-25, RNA in situ) PMID:17879313; (Hatching:Pec-fin, RNA in situ) PMID:17879313
- ywhah (tyrosine 3-monooxygenase/tryptophan 5-monooxygenase activation protein, eta polypeptide): (Hatching:Long-pec, RNA in situ) PMID:17127101
- gtpbp1l: (Segmentation:26+ somites, RNA in situ); (Pharyngula:Prim-5, RNA in situ); 1 more
- xrcc5: (Hatching:Long-pec, RNA in situ) PMID:15914672
- atp5f1d: (Pharyngula:Prim-25, RNA in situ); (Segmentation:26+ somites, RNA in situ); 5 more
- pole3: (Hatching:Long-pec, RNA in situ); (Pharyngula:Prim-25, RNA in situ); 5 more
- or30bu1: (Adult, RNA in situ) PMID:36944644; (Larval:Days 7-13, RNA in situ) PMID:36944644
- syn1: (Larval:Protruding-mouth, RNA in situ) PMID:25239370
- gabra5: (Adult, RT-PCR) PMID:27453477
- lrpprc: (Pharyngula:Prim-25, RNA in situ); (Pharyngula:Prim-15, RNA in situ); 5 more
- kif20bb: (Hatching:Long-pec, RNA in situ); (Pharyngula:High-pec, RNA in situ); 2 more
- dlgap5 (DLG associated protein 5): (Pharyngula:High-pec, RNA in situ); (Hatching:Long-pec, RNA in situ)
- qars1: (Hatching:Long-pec, RNA in situ) PMID:34872004; (Pharyngula:Prim-5, RNA in situ) PMID:34872004; 2 more
- mir219.1: (Larval:Day 5, RNA in situ) PMID:17711588
- mrps16: (Pharyngula:Prim-15, RNA in situ); (Pharyngula:Prim-5, RNA in situ); 3 more
- smurf1: (Pharyngula:Prim-15, RNA in situ); (Segmentation:26+ somites, RNA in situ); 3 more
- srrm4 (serine/arginine repetitive matrix 4): (Pharyngula:Prim-5, RNA in situ) PMID:19737518; (Larval:Protruding-mouth, RNA in situ) PMID:40053833; 2 more
- mfap4.1: (Larval:Protruding-mouth, RNA in situ) PMID:30205037
- rsl24d1: (Pharyngula:Prim-5, RNA in situ) PMID:26420894
- gria2a: (Larval:Protruding-mouth, RNA in situ) PMID:18224707
- nop16: (Pharyngula:Prim-25, RNA in situ); (Pharyngula:High-pec, RNA in situ); 2 more
- xrcc6: (Larval:Protruding-mouth, RNA in situ) PMID:17630212; (Pharyngula:Prim-25, RNA in situ); 6 more
- gria4a: (Larval:Protruding-mouth, RNA in situ) PMID:18224707; (Hatching:Long-pec, RNA in situ) PMID:18224707
- mef2ca: (Larval:Protruding-mouth, RNA in situ) PMID:20652955
- rxfp2l: (Larval:Protruding-mouth, RNA in situ) PMID:26173401
- cntfr: (Pharyngula:Prim-25, RNA in situ); (Pharyngula:Prim-15, RNA in situ); 2 more
- capslb: (Pharyngula:Prim-5, RNA in situ); (Segmentation:26+ somites, RNA in situ); 1 more
- grin2aa: (Larval:Protruding-mouth, RNA in situ) PMID:40664506; (Adult, mass spec) PMID:40664506; 1 more
- tpbg1b: (Hatching:Long-pec, RNA in situ); (Pharyngula:Prim-25, RNA in situ); 2 more
- si:ch211-204c21.1: (Pharyngula:Prim-25, RNA in situ); (Pharyngula:Prim-15, RNA in situ); 3 more
- bora (bora aurora kinase A activator): (Pharyngula:Prim-15, RNA in situ); (Pharyngula:Prim-5, RNA in situ); 5 more
- slc52a3-2b: (Pharyngula:Prim-15, RNA in situ); (Segmentation:20-25 somites, RNA in situ); 3 more
- robo4: (Hatching:Long-pec, RNA in situ) PMID:17708418
- tcf7l2: (Hatching:Long-pec, RNA in situ) PMID:12204269; (Larval:Day 4, RNA in situ) PMID:39368701
- fzd7a: (Hatching:Long-pec, RNA in situ) PMID:19595791; (Larval:Protruding-mouth, RNA in situ) PMID:19595791
- prickle2b: (Pharyngula:High-pec, RNA in situ); (Hatching:Long-pec, RNA in situ); 2 more
- hjurp (Holliday junction recognition protein): (Pharyngula:High-pec, RNA in situ); (Pharyngula:Prim-15, RNA in situ); 2 more
- bgnb: (Pharyngula:Prim-5, RNA in situ); (Segmentation:20-25 somites, RNA in situ); 3 more
- gnrh3: (Adult, immunohistochemistry) PMID:26157069
- aamp: (Pharyngula:Prim-25, RNA in situ); (Pharyngula:Prim-15, RNA in situ)
- nle1: (Segmentation:26+ somites, RNA in situ); (Pharyngula:Prim-15, RNA in situ); 5 more
- gpx4b: (Pharyngula:High-pec, RNA in situ); (Pharyngula:Prim-25, RNA in situ); 5 more
- fgf13a: (Hatching:Long-pec, RNA in situ); (Pharyngula:High-pec, RNA in situ); 2 more
- kars1: (Pharyngula:High-pec, RNA in situ); (Pharyngula:Prim-5, RNA in situ); 8 more
- sephs3: (Hatching:Long-pec, RNA in situ); (Segmentation:26+ somites, RNA in situ); 3 more
- pdzd4: (Pharyngula:Prim-25, RNA in situ); (Pharyngula:Prim-15, RNA in situ)
- cypa: (Pharyngula:High-pec, RNA in situ); (Hatching:Long-pec, RNA in situ)
- tufm: (Pharyngula:Prim-5, RNA in situ); (Segmentation:20-25 somites, RNA in situ); 1 more
- nes: (Larval:Days 21-29, RNA in situ) PMID:17651502
- stxbp1a: (Hatching:Long-pec, RNA in situ) PMID:26963117; (Larval:Protruding-mouth, RNA in situ) PMID:26963117; 1 more
- nr1d2a (nuclear receptor subfamily 1, group D, member 2a): (Hatching:Long-pec, RNA in situ) PMID:17997606; (Hatching:Long-pec, RNA in situ) PMID:17496157
- pdlim2: (Larval:Day 4, RNA in situ) PMID:17045553
- znf622: (Pharyngula:Prim-5, RNA in situ) PMID:23684812
- cars1: (Pharyngula:Prim-15, RNA in situ); (Pharyngula:Prim-25, RNA in situ); 1 more
- gemin5: (Pharyngula:Prim-5, RNA in situ) PMID:34569062; (Pharyngula:Prim-5, RNA in situ); 4 more
- fosab: (Larval:Day 5, RT-PCR) PMID:40208862; (Adult, RNA in situ) PMID:40858777
- axin2 (axin 2 (conductin, axil)): (Pharyngula:High-pec, RNA in situ); (Hatching:Long-pec, RNA in situ)
- rtn4a: (Pharyngula:Prim-5, RNA in situ) PMID:24755266; (Larval:Protruding-mouth, RNA in situ) PMID:19041397; 1 more
- grm7p: (Larval:Protruding-mouth, RNA in situ) PMID:23047810; (Larval:Day 5, RNA in situ) PMID:23047810
- nr2e1: (Larval:Protruding-mouth, RNA in situ); (Hatching:Long-pec, RNA in situ) PMID:17127102; 10 more
- efnb1: (Pharyngula:Prim-15, RNA in situ); (Pharyngula:Prim-25, RNA in situ); 5 more
- clstn2a: (Hatching:Long-pec, RNA in situ) PMID:25463516
- marcksl1a: (Pharyngula:High-pec, RNA in situ); (Hatching:Long-pec, RNA in situ)
- npy (neuropeptide Y): (Adult, RNA in situ) PMID:10936170; (Larval:Day 5, RNA in situ) PMID:29329911
- sp5l: (Pharyngula:High-pec, RNA in situ); (Hatching:Long-pec, RNA in situ)
- mapk4: (Pharyngula:Prim-5, RNA in situ) PMID:16774848
- kcnq5a: (Larval:Days 7-13, RNA in situ) PMID:21692188; (Larval:Protruding-mouth, RNA in situ) PMID:21692188; 1 more
- fsta (follistatin a): (Pharyngula:Prim-25, RNA in situ); (Pharyngula:Prim-15, RNA in situ); 12 more
- msx1a: (Segmentation:26+ somites, RNA in situ); (Pharyngula:Prim-5, RNA in situ); 3 more
- rpap3: (Pharyngula:Prim-5, RNA in situ); (Segmentation:26+ somites, RNA in situ); 1 more
- wdr12: (Pharyngula:High-pec, RNA in situ); (Hatching:Long-pec, RNA in situ)
- isl1a (ISL LIM homeobox 1a): (Hatching:Pec-fin, RNA in situ) PMID:41837557
- agrn: (Hatching:Long-pec, RNA in situ) PMID:18327763; (Pharyngula:Prim-5, RNA in situ) PMID:18327763
- sox3: (Larval:Day 5, RNA in situ); (Pharyngula:Prim-25, RNA in situ); 6 more
- camk2a: (Larval:Day 5, RNA in situ)
- pax2a: (Adult, RNA in situ) PMID:28713249
- gclc (glutamate-cysteine ligase, catalytic subunit): (Segmentation:26+ somites, RNA in situ); (Pharyngula:High-pec, RNA in situ); 5 more
- si:dkey-85k7.7: (Pharyngula:Prim-25, RNA in situ); (Segmentation:26+ somites, RNA in situ); 5 more
- thumpd3 (THUMP domain containing 3): (Pharyngula:Prim-15, RNA in situ); (Pharyngula:Prim-25, RNA in situ); 5 more
- uhrf1: (Larval:Day 4, RNA in situ) PMID:17242348; (Larval:Day 5, RNA in situ) PMID:17242348; 5 more
- ivd: (Segmentation:26+ somites, RNA in situ); (Segmentation:20-25 somites, RNA in situ); 3 more
- dnmt3bb.1 (DNA methyltransferase 3 beta, tandem duplicate b.1): (Larval:Protruding-mouth, RNA in situ) PMID:24509247; (Larval:Protruding-mouth, RNA in situ) PMID:24123478; 9 more
- barhl1a: (Pharyngula:Prim-25, RNA in situ) PMID:22103894; (Pharyngula:Prim-25, RNA in situ) PMID:16448861; 3 more
- tcf7: (Hatching:Long-pec, RNA in situ) PMID:19397905
- scube2: (Pharyngula:Prim-5, RNA in situ) PMID:15660164
- grin1a: (Larval:Day 5, RNA in situ) PMID:32245827; (Adult, mass spec) PMID:40664506
- eif2b3: (Hatching:Long-pec, RNA in situ) PMID:33517449
- grin1b: (Larval:Day 5, RNA in situ) PMID:32245827
- dbx1a: (Pharyngula:Prim-5, RNA in situ) PMID:15081375; (Pharyngula:Prim-5, RNA in situ) PMID:9007238; 1 more
- ephb3a: (Pharyngula:Prim-25, RNA in situ); (Hatching:Long-pec, RNA in situ); 2 more
- oprm1: (Hatching:Long-pec, RNA in situ) PMID:23226419; (Larval:Day 5, immunohistochemistry) PMID:29301275; 1 more
- nup43: (Pharyngula:Prim-15, RNA in situ); (Segmentation:26+ somites, RNA in situ); 3 more
- dlg1a: (Hatching:Pec-fin, immunohistochemistry) PMID:15660367; (Larval:Day 4, immunohistochemistry) PMID:15660367
- clybl: (Pharyngula:Prim-15, RNA in situ); (Pharyngula:Prim-25, RNA in situ); 2 more
- gata3: (Hatching:Long-pec, RNA in situ); (Pharyngula:High-pec, RNA in situ)
- slc17a6b: (Adult, RNA in situ) PMID:19371731
- cox4i1: (Segmentation:26+ somites, RNA in situ); (Pharyngula:Prim-15, RNA in situ); 5 more
- mir217-1: (Larval:Days 7-13, RNA in situ) PMID:15919954
- col18a1a (collagen type XVIII alpha 1 chain a): (Hatching:Long-pec, RNA in situ); (Pharyngula:Prim-15, RNA in situ); 5 more
- sb:cb226: (Segmentation:20-25 somites, RNA in situ); (Hatching:Long-pec, RNA in situ); 3 more
- dldh: (Pharyngula:Prim-15, RNA in situ); (Pharyngula:Prim-25, RNA in situ)
- hspd1: (Pharyngula:Prim-15, RNA in situ); (Pharyngula:Prim-5, RNA in situ); 3 more
- cyc1: (Pharyngula:Prim-15, RNA in situ); (Pharyngula:High-pec, RNA in situ); 5 more
- mibp: (Hatching:Long-pec, RNA in situ); (Pharyngula:High-pec, RNA in situ)
- prune2 (prune homolog 2 with BCH domain): (Adult, RNA in situ) PMID:28300657; (Hatching:Long-pec, RNA in situ) PMID:28300657
- shcbp1: (Segmentation:26+ somites, RNA in situ); (Pharyngula:Prim-5, RNA in situ); 5 more
- nlgn2a (neuroligin 2a): (Adult, RNA in situ) PMID:20063411; (Hatching:Long-pec, RNA in situ) PMID:20063411
- atp1a3a: (Pharyngula:High-pec, RNA in situ); (Hatching:Long-pec, RNA in situ); 1 more
- opcml: (Pharyngula:High-pec, RNA in situ); (Larval:Day 5, RNA in situ); 1 more
- robo3: (Larval:Protruding-mouth, RNA in situ) PMID:17640525
- bcl6aa: (Pharyngula:High-pec, RNA in situ); (Pharyngula:Prim-25, RNA in situ) PMID:23669349; 3 more
- pdha1a: (Segmentation:20-25 somites, RNA in situ); (Pharyngula:Prim-5, RNA in situ); 3 more
- slc25a46: (Larval:Protruding-mouth, RNA in situ) PMID:26168012
- robo2: (Larval:Protruding-mouth, RNA in situ) PMID:17640525
- tomm34: (Pharyngula:High-pec, RNA in situ); (Hatching:Long-pec, RNA in situ); 5 more
- cenpw: (Hatching:Long-pec, RNA in situ) PMID:21838932
- sulf1: (Hatching:Long-pec, RNA in situ) PMID:20981828
- grin2ab: (Larval:Day 5, RNA in situ) PMID:40664506; (Adult, mass spec) PMID:40664506
- cdh2: (Pharyngula:Prim-5, RNA in situ) PMID:16719917; (Larval:Day 4, immunohistochemistry) PMID:12020083; 1 more
- gstm.1: (Pharyngula:High-pec, RNA in situ); (Segmentation:26+ somites, RNA in situ); 5 more
- qdprb.1: (Pharyngula:Prim-5, RNA in situ) PMID:30995231; (Larval:Protruding-mouth, RNA in situ) PMID:30995231; 1 more
- klf8: (Pharyngula:Prim-5, RNA in situ) PMID:25528982
- rbp5: (Pharyngula:Prim-15, RNA in situ); (Pharyngula:Prim-25, RNA in situ)
- chtf18: (Pharyngula:Prim-25, RNA in situ); (Segmentation:20-25 somites, RNA in situ); 5 more
- polr1c: (Hatching:Long-pec, RNA in situ) PMID:27448281
- fzd7b: (Hatching:Long-pec, RNA in situ) PMID:19595791
- fpgs: (Pharyngula:Prim-25, RNA in situ); (Pharyngula:Prim-5, RNA in situ); 5 more
- nxph1: (Larval:Protruding-mouth, RNA in situ) PMID:21688347
- aimp1a: (Hatching:Long-pec, RNA in situ) PMID:34872004; (Larval:Protruding-mouth, RNA in situ) PMID:34872004; 1 more
- pth2rb: (Larval:Day 6, RNA in situ) PMID:41406966
- cxcr4a: (Adult, RNA in situ) PMID:21031556
- gpr146: (Pharyngula:Prim-25, RNA in situ); (Pharyngula:Prim-15, RNA in situ)
- mt-atp8: (Segmentation:20-25 somites, RNA in situ); (Pharyngula:Prim-5, RNA in situ); 3 more
- id2b: (Hatching:Long-pec, RNA in situ); (Pharyngula:High-pec, RNA in situ)
- lrrn1: (Hatching:Long-pec, RNA in situ); (Pharyngula:High-pec, RNA in situ)
- ptp4a1: (Larval:Protruding-mouth, RNA in situ) PMID:23641863
- chac1: (Segmentation:26+ somites, RNA in situ); (Segmentation:20-25 somites, RNA in situ); 3 more
- emilin1b: (Pharyngula:Prim-5, RNA in situ) PMID:18095348
- styxl2: (Pharyngula:Prim-5, RNA in situ) PMID:24203884
- cdh10a: (Hatching:Long-pec, RNA in situ) PMID:16488669
- dnajb11: (Pharyngula:Prim-5, RNA in situ); (Segmentation:26+ somites, RNA in situ); 1 more
- ptp4a3a: (Segmentation:20-25 somites, RNA in situ); (Pharyngula:Prim-5, RNA in situ); 1 more
- nusap1: (Pharyngula:High-pec, RNA in situ); (Hatching:Long-pec, RNA in situ)
- stat3: (Hatching:Long-pec, RNA in situ); (Pharyngula:High-pec, RNA in situ)
- atp5mc3b: (Pharyngula:Prim-15, RNA in situ); (Segmentation:26+ somites, RNA in situ); 5 more
- park7: (Segmentation:20-25 somites, RNA in situ); (Pharyngula:High-pec, RNA in situ); 6 more
- ndst1a (N-deacetylase/N-sulfotransferase (heparan glucosaminyl) 1a): (Pharyngula:Prim-25, RNA in situ) PMID:25767878; (Hatching:Long-pec, RNA in situ) PMID:25767878; 1 more
- mtx1b: (Segmentation:26+ somites, RNA in situ); (Pharyngula:Prim-5, RNA in situ); 1 more
- dpm1: (Pharyngula:Prim-5, RNA in situ) PMID:27291147
- cnfn (cornifelin): (Pharyngula:Prim-5, RNA in situ); (Segmentation:26+ somites, RNA in situ); 5 more
- mchr1b (melanin-concentrating hormone receptor 1b): (Adult, RNA in situ) PMID:19827161
- etv5b: (Pharyngula:Prim-15, RNA in situ) PMID:15366005
- epas1b: (Larval:Protruding-mouth, RNA in situ) PMID:27222589; (Larval:Day 5, RNA in situ) PMID:16997637; 1 more
- clstn1: (Hatching:Long-pec, RNA in situ) PMID:25463516
- ftsj3: (Pharyngula:High-pec, RNA in situ); (Pharyngula:Prim-25, RNA in situ); 5 more
- naprt: (Pharyngula:Prim-15, RNA in situ); (Pharyngula:Prim-25, RNA in situ); 5 more
- casp9: (Hatching:Pec-fin, RNA in situ) PMID:31492028; (Larval:Protruding-mouth, RNA in situ) PMID:24385488; 2 more
- tslig1: (Segmentation:20-25 somites, RNA in situ); (Pharyngula:Prim-5, RNA in situ); 1 more
- camkvb: (Hatching:Long-pec, RNA in situ); (Pharyngula:High-pec, RNA in situ); 1 more
- ttll4: (Pharyngula:Prim-5, RNA in situ); (Segmentation:20-25 somites, RNA in situ); 1 more
- sipa1l2a: (Pharyngula:Prim-15, RNA in situ); (Pharyngula:Prim-25, RNA in situ)
- tfap2b: (Pharyngula:Prim-25, RNA in situ) PMID:15944192; (Pharyngula:High-pec, RNA in situ); 2 more
- ywhae1: (Pharyngula:Prim-5, RNA in situ) PMID:17127101
- anxa11b: (Segmentation:20-25 somites, RNA in situ); (Pharyngula:Prim-5, RNA in situ); 3 more
- rpl7l1: (Hatching:Long-pec, RNA in situ); (Pharyngula:High-pec, RNA in situ); 5 more
- irx2a: (Hatching:Long-pec, RNA in situ); (Pharyngula:High-pec, RNA in situ)
- nars1: (Larval:Protruding-mouth, RNA in situ) PMID:34872004; (Larval:Day 4, RNA in situ) PMID:34872004; 2 more
- gart: (Segmentation:26+ somites, RNA in situ); (Hatching:Long-pec, RNA in situ); 5 more
- scn8aa (sodium channel, voltage gated, type VIII, alpha subunit a): (Larval:Protruding-mouth, RNA in situ) PMID:11410161; (Larval:Protruding-mouth, RNA in situ) PMID:18729213; 2 more
- polr1b: (Pharyngula:Prim-25, RNA in situ); (Pharyngula:Prim-15, RNA in situ); 5 more
- phb2b (prohibitin 2b): (Pharyngula:Prim-5, RNA in situ); (Segmentation:26+ somites, RNA in situ); 1 more
- slc25a55a: (Pharyngula:Prim-15, RNA in situ); (Pharyngula:High-pec, RNA in situ); 2 more
- her8a: (Hatching:Long-pec, RNA in situ) PMID:21586122
- fh: (Pharyngula:High-pec, RNA in situ); (Pharyngula:Prim-25, RNA in situ); 5 more
- idh3b: (Pharyngula:Prim-5, RNA in situ); (Segmentation:26+ somites, RNA in situ); 1 more
- pprc1: (Segmentation:20-25 somites, RNA in situ); (Pharyngula:Prim-5, RNA in situ); 5 more
- pik3c2a: (Pharyngula:High-pec, RNA in situ); (Hatching:Long-pec, RNA in situ); 2 more
- onecutl: (Pharyngula:High-pec, RNA in situ); (Hatching:Long-pec, RNA in situ); 5 more
- chfr: (Pharyngula:High-pec, RNA in situ); (Hatching:Long-pec, RNA in situ)
- sb:cb338: (Pharyngula:Prim-25, RNA in situ); (Pharyngula:Prim-15, RNA in situ); 2 more
- irx1a: (Pharyngula:Prim-5, RNA in situ) PMID:17685478; (Pharyngula:Prim-5, RNA in situ) PMID:21061380; 3 more
- egfra: (Larval:Day 5, RNA in situ) PMID:31763451
- st6gal2b: (Larval:Day 5, RNA in situ) PMID:20855889
- mibp2: (Segmentation:26+ somites, RNA in situ); (Pharyngula:High-pec, RNA in situ); 3 more
- trmt61a: (Pharyngula:High-pec, RNA in situ); (Hatching:Long-pec, RNA in situ)
- sncb: (Adult, RNA in situ) PMID:22128150
- chchd10: (Segmentation:26+ somites, RNA in situ); (Segmentation:20-25 somites, RNA in situ); 5 more
- tardbpb: (Larval:Day 6, RNA in situ) PMID:17984093
- mgst3a: (Segmentation:26+ somites, RNA in situ); (Pharyngula:Prim-5, RNA in situ); 1 more
- mcoln1a: (Pharyngula:Prim-5, RNA in situ) PMID:23585356
- htr1b: (Pharyngula:Prim-25, RNA in situ) PMID:27703173; (Hatching:Long-pec, RNA in situ) PMID:27703173
- aldh2.2: (Segmentation:20-25 somites, RNA in situ); (Segmentation:26+ somites, RNA in situ); 5 more
- prl2: (Adult, RNA in situ) PMID:19584915
- thsd7aa: (Hatching:Long-pec, RNA in situ) PMID:21520329
- flcn (folliculin): (Pharyngula:Prim-5, RNA in situ) PMID:27391801; (Hatching:Long-pec, RNA in situ) PMID:27391801
- ppp3r1a (protein phosphatase 3, regulatory subunit B, alpha a): (Larval:Protruding-mouth, RNA in situ) PMID:20652955
- dnmt3ba: (Segmentation:26+ somites, RNA in situ); (Larval:Protruding-mouth, RNA in situ) PMID:24123478; 4 more
- cnp: (Segmentation:20-25 somites, RNA in situ); (Pharyngula:Prim-15, RNA in situ); 5 more
- pcdh18a: (Hatching:Long-pec, RNA in situ) PMID:18468594; (Pharyngula:Prim-5, RNA in situ) PMID:18468594
- nop14: (Pharyngula:Prim-25, RNA in situ); (Segmentation:26+ somites, RNA in situ); 5 more
- pcna: (Pharyngula:Prim-25, RNA in situ); (Pharyngula:Prim-25, RNA in situ) PMID:16121254; 11 more
- dnai4: (Pharyngula:Prim-15, RNA in situ); (Hatching:Long-pec, RNA in situ); 2 more
- panx1a: (Larval:Day 6, immunohistochemistry) PMID:35585187; (Adult, RT-PCR) PMID:24194896; 1 more
- wars1: (Larval:Day 4, RNA in situ) PMID:34872004; (Larval:Protruding-mouth, RNA in situ) PMID:34872004; 2 more
- pawr (PRKC, apoptosis, WT1, regulator): (Segmentation:26+ somites, RNA in situ); (Pharyngula:Prim-15, RNA in situ); 5 more
- cybb: (Hatching:Long-pec, RNA in situ) PMID:26662995
- lpla: (Pharyngula:Prim-15, RNA in situ); (Segmentation:20-25 somites, RNA in situ); 3 more
- pcbp3: (Larval:Day 5, RNA in situ)
- trib3: (Pharyngula:Prim-5, RNA in situ) PMID:24292884
- hsd11b2: (Adult, RNA in situ) PMID:23042946
- csrnp1b: (Pharyngula:High-pec, RNA in situ); (Pharyngula:Prim-5, RNA in situ) PMID:19544579; 1 more
- tshz3b: (Hatching:Long-pec, RNA in situ) PMID:20108322
- ccl25a: (Adult, RNA in situ) PMID:22842207
- irf7: (Pharyngula:Prim-5, RNA in situ); (Hatching:Long-pec, RNA in situ); 5 more
- rrp12: (Hatching:Long-pec, RNA in situ); (Pharyngula:Prim-25, RNA in situ); 5 more
- pcdh7a: (Larval:Day 4, RNA in situ) PMID:22001682; (Pharyngula:Prim-25, RNA in situ) PMID:22001682; 1 more
- prelid3b: (Pharyngula:High-pec, RNA in situ); (Pharyngula:Prim-25, RNA in situ); 5 more
- pif1: (Hatching:Long-pec, RNA in situ); (Pharyngula:High-pec, RNA in situ)
- sars1: (Segmentation:26+ somites, RNA in situ); (Larval:Protruding-mouth, RNA in situ) PMID:34872004; 7 more
- ezrb: (Hatching:Long-pec, RNA in situ); (Pharyngula:High-pec, RNA in situ)
- olfm1b (olfactomedin 1b): (Hatching:Long-pec, RNA in situ) PMID:17681890; (Larval:Protruding-mouth, RNA in situ) PMID:18667622
- tmem59l (transmembrane protein 59-like): (Pharyngula:High-pec, RNA in situ); (Hatching:Long-pec, RNA in situ)
- ascl1b: (Pharyngula:Prim-25, RNA in situ); (Pharyngula:Prim-5, RNA in situ) PMID:7813774; 5 more
- nop2: (Pharyngula:High-pec, RNA in situ); (Pharyngula:Prim-5, RNA in situ); 5 more
- gpm6ba: (Larval:Days 21-29, RNA in situ) PMID:16289898
- lrrc3b: (Hatching:Pec-fin, immunohistochemistry) PMID:25490391
- nr2f1b: (Pharyngula:Prim-25, RNA in situ) PMID:38850245

Further genes annotated to more specific terms (79):
- prr7 (proline rich 7 (synaptic))
- hcrt (hypocretin neuropeptide precursor)
- cyp11a1.1 (cytochrome P450 family 11 subfamily A member 1, tandem duplicate 1)
- prom1b (prominin 1 b)
- fdx1b (ferredoxin 1b)
- pgr (progesterone receptor)
- mt2 (metallothionein 2)
- ucp2 (uncoupling protein 2)
- slc17a7a (solute carrier family 17 member 7a)
- gfod2 (Gfo/Idh/MocA-like oxidoreductase domain containing 2)
- opn7a (opsin 7, group member a)
- ucp3 (uncoupling protein 3)
- hsd3b1 (hydroxy-delta-5-steroid dehydrogenase, 3 beta- and steroid delta-isomerase 1)
- ucp1 (uncoupling protein 1)
- cyp17a1 (cytochrome P450 family 17 subfamily A member 1)
- msi1b (musashi RNA binding protein 1b)
- opn7c (opsin 7, group member c)
- casq1a (calsequestrin 1a)
- crhbp (corticotropin releasing hormone binding protein)
- tuba8l3 (tubulin, alpha 8 like 3)
- gper1 (G protein-coupled estrogen receptor 1)
- adipor2 (adiponectin receptor 2)
- slc2a3b (solute carrier family 2 member 3b)
- opn7d (opsin 7, group member d)
- ptch2 (patched 2)
- opn6a (opsin 6, group member a)
- nr1h3 (nuclear receptor subfamily 1, group H, member 3)
- dbh (dopamine beta-hydroxylase (dopamine beta-monooxygenase))
- pikfyve (phosphoinositide kinase, FYVE finger containing)
- cyp21a2 (cytochrome P450 family 21 subfamily A member 2)
- mtnr1ba (melatonin receptor type 1Ba)
- prr12b (proline rich 12b)
- slc17a6a (solute carrier family 17 member 6a)
- opn9 (opsin 9)
- pmch (pro-melanin-concentrating hormone)
- fbrs (fibrosin)
- crhb (corticotropin releasing hormone b)
- ucn1 (urocortin 1)
- ar (androgen receptor)
- mchr1a (melanin-concentrating hormone receptor 1a)
- adipor1b (adiponectin receptor 1b)
- stau1 (staufen double-stranded RNA binding protein 1)
- abhd12 (abhydrolase domain containing 12, lysophospholipase)
- hsd3b2 (hydroxy-delta-5-steroid dehydrogenase, 3 beta- and steroid delta-isomerase 2)
- fdx1 (ferredoxin 1)
- opn8a (opsin 8, group member a)
- cyp11a1.2 (cytochrome P450 family 11 subfamily A member 1, tandem duplicate 2)
- pou3f3b (POU class 3 homeobox 3b)
- anos1b (anosmin 1b)
- inab (internexin neuronal intermediate filament protein, alpha b)
- hemgn (hemogen)
- prok2 (prokineticin 2)
- cyp11c1 (cytochrome P450, family 11, subfamily C, polypeptide 1)
- ednraa (endothelin receptor type Aa)
- casq2 (calsequestrin 2)
- comta (catechol-O-methyltransferase a)
- cyp17a2 (cytochrome P450, family 17, subfamily A, polypeptide 2)
- slc25a14 (solute carrier family 25 member 14)
- notch3 (notch receptor 3)
- cdh6 (cadherin 6)
- notch1b (notch receptor 1b)
- opn8b (opsin 8, group member b)
- opn7b (opsin 7, group member b)
- hes4 (hes family bHLH transcription factor 4)
- adgrl3.1 (adhesion G protein-coupled receptor L3.1)
- opn8c (opsin 8, group member c)
- rbfox1 (RNA binding fox-1 homolog 1)
- bnc2 (basonuclin zinc finger protein 2)
- opn6b (opsin 6, group member b)
- adipor1a (adiponectin receptor 1a)
- fzd6 (frizzled class receptor 6)
- cxcl12a (C-X-C motif chemokine ligand 12a)
- comtb (catechol-O-methyltransferase b)
- her15.2 (hairy and enhancer of split-related 15, tandem duplicate 2)
- chata (choline O-acetyltransferase a)
- slc25a27 (solute carrier family 25 member 27)
- mtnr1bb (melatonin receptor 1Bb)
- hcrtr2 (hypocretin receptor 2)
- lgi1a (leucine rich glioma inactivated 1a)

Structure: optic tectum
Multi-tissue structure that is the dorsal part of the midbrain and develops from the alar plate and is the most complex layered structure in the zebrafish brain.
Identifier: ZFA:0000445
Synonyms: dorsal midbrain; mesencephalic tectum; tectal lobe; tectum; tectum opticum
Parent terms: is a anatomical entity; is a multi-tissue structure; part of midbrain
Child terms with annotated genes: central zone of the optic tectum (1); deep white zone (6); periventricular grey zone (163); intertectal commissure (3); superficial grey and white zone (2); tectal neuropile (18)
